GO term: glutathione transport
Species: Escherichia coli K-12
Database: Gene Ontology annotations
Description: The directed movement of glutathione, the tripeptide glutamylcysteinylglycine, into, out of or within a cell, or between cells, by means of some agent such as a transporter or pore.
Identifier: GO:0034635
Parent terms: is a tripeptide transport; is a modified amino acid transport; is a sulfur compound transport
Child terms with annotated genes: glutathione transmembrane transport (5)
Aspect: biological process
Evidence codes: EXP inferred from experiment

Genes annotated directly (1):
- gsiB (glutathione ABC transporter periplasmic binding protein): acts upstream of or within, EXP PMID:16109926

Further genes annotated to more specific terms (5):
- cydC (heme ABC transporter subunit CydC)
- cydD (heme ABC transporter subunit CydD)
- gsiA (glutathione ABC transporter ATP binding subunit GsiA)
- gsiC (glutathione ABC transporter membrane subunit GsiC)
- gsiD (glutathione ABC transporter membrane subunit GsiD)
